GO term: mitochondrial endopeptidase Clp complex
Species: Homo sapiens
Database: Gene Ontology annotations
Description: A Clp endopeptidase complex located in the mitochondrion.
Identifier: GO:0009841
Parent terms: is a endopeptidase Clp complex; is a mitochondrial protein-containing complex; part of mitochondrial matrix
Aspect: cellular component
Evidence codes: IDA direct assay

Genes annotated directly (1):
- CLPX (caseinolytic mitochondrial matrix peptidase chaperone subunit X): part of, IDA PMID:16115876
